Gene set: specific learning disability
Species: Homo sapiens
Database: Harmonizome dataset GWASdb SNP-Phenotype Associations
Description: Impairment of certain skills such as reading or writing, coordination, self-control, or attention that interfere with the ability to learn. The impairment is not related to a global deficiency of intelligence. (Human Phenotype Ontology, HP_0001328)
Link: http://jjwanglab.org/gwasdb/gwasdb2/gwasdb2/go_trait/HP:0001328
Set type: phenotype
Association: gene-phenotype associations by manual GWAS curation
Measurement: genetic association by data aggregation from genome-wide association and other genetic association studies

Genes (112):
- MYO18B (myosin XVIIIB)
- PCSK6 (proprotein convertase subtilisin/kexin type 6)
- NDST4 (N-deacetylase and N-sulfotransferase 4)
- COL4A2 (collagen type IV alpha 2 chain)
- DAZAP1 (DAZ associated protein 1)
- ZFYVE28 (zinc finger FYVE-type containing 28)
- SLC9C2 (solute carrier family 9 member C2 (putative))
- CUBN (cubilin)
- GPC3 (glypican 3)
- CDK1 (cyclin dependent kinase 1)
- PRKCH (protein kinase C eta)
- FBXL18 (F-box and leucine rich repeat protein 18)
- MNS1 (meiosis specific nuclear structural 1)
- CIDEC (cell death inducing DFFA like effector c)
- NOS1AP (nitric oxide synthase 1 adaptor protein)
- OPA3 (outer mitochondrial membrane lipid metabolism regulator OPA3)
- NALF1 (NALCN channel auxiliary factor 1)
- NLRP3 (NLR family pyrin domain containing 3)
- PAMR1 (peptidase domain containing associated with muscle regeneration 1)
- VGLL4 (vestigial like family member 4)
- ATXN10 (ataxin 10)
- TEX9 (testis expressed 9)
- OBP2A (odorant binding protein 2A)
- STAP1 (signal transducing adaptor family member 1)
- SLC39A8 (solute carrier family 39 member 8)
- ADAMTSL1 (ADAMTS like 1)
- CERK (ceramide kinase)
- WASHC5 (WASH complex subunit 5)
- ADAMTS5 (ADAM metallopeptidase with thrombospondin type 1 motif 5)
- OXR1 (oxidation resistance 1)
- CCDC102B (coiled-coil domain containing 102B)
- ELP4 (elongator acetyltransferase complex subunit 4)
- HYCC1 (hyccin PI4KA lipid kinase complex subunit 1)
- RCAN3 (regulator of calcineurin 3)
- GABPB1 (GA binding protein transcription factor subunit beta 1)
- PIAS4 (protein inhibitor of activated STAT 4)
- NT5C3A (5'-nucleotidase, cytosolic IIIA)
- PTPRM (protein tyrosine phosphatase receptor type M)
- TKT (transketolase)
- CRBN (cereblon)
- PREP (prolyl endopeptidase)
- HNF1A (HNF1 homeobox A)
- SPATA13 (spermatogenesis associated 13)
- COX7B2 (cytochrome c oxidase subunit 7B2)
- HHLA2 (HHLA2 member of B7 family)
- NUAK1 (NUAK family kinase 1)
- LRBA (LPS responsive beige-like anchor protein)
- PLEKHA1 (pleckstrin homology domain containing A1)
- ZNF385B (zinc finger protein 385B)
- CLSTN2 (calsyntenin 2)
- ZNF385D (zinc finger protein 385D)
- DPYSL3 (dihydropyrimidinase like 3)
- TAFA1 (TAFA chemokine like family member 1)
- TP63 (tumor protein p63)
- GRK5 (G protein-coupled receptor kinase 5)
- KCNT2 (potassium sodium-activated channel subfamily T member 2)
- CYRIB (CYFIP related Rac1 interactor B)
- E2F8 (E2F transcription factor 8)
- TACR1 (tachykinin receptor 1)
- ZNF512 (zinc finger protein 512)
- MEGF6 (multiple EGF like domains 6)
- FHOD3 (formin homology 2 domain containing 3)
- RAB11FIP4 (RAB11 family interacting protein 4)
- SGCZ (sarcoglycan zeta)
- CNTNAP2 (contactin associated protein 2)
- THSD4 (thrombospondin type 1 domain containing 4)
- RPA1 (replication protein A1)
- ADGB (androglobin)
- TMEM87B (transmembrane protein 87B)
- FOXP1 (forkhead box P1)
- GRID2 (glutamate ionotropic receptor delta type subunit 2)
- MAGI1 (membrane associated guanylate kinase, WW and PDZ domain containing 1)
- PRKCB (protein kinase C beta)
- CACNA2D1 (calcium voltage-gated channel auxiliary subunit alpha2delta 1)
- CCDC82 (coiled-coil domain containing 82)
- CNTN5 (contactin 5)
- SHISA9 (shisa family member 9)
- UGT2B4 (UDP glucuronosyltransferase family 2 member B4)
- FILIP1 (filamin A interacting protein 1)
- TRPA1 (transient receptor potential cation channel subfamily A member 1)
- ARHGEF16 (Rho guanine nucleotide exchange factor 16)
- CENPC (centromere protein C)
- LILRP2 (leukocyte immunoglobulin-like receptor pseudogene 2)
- GJA1 (gap junction protein alpha 1)
- GTPBP10 (GTP binding protein 10)
- LTBP1 (latent transforming growth factor beta binding protein 1)
- HCRTR1 (hypocretin receptor 1)
- MMP7 (matrix metallopeptidase 7)
- CERS6 (ceramide synthase 6)
- SAMD3 (sterile alpha motif domain containing 3)
- WWOX (WW domain containing oxidoreductase)
- CACNA1D (calcium voltage-gated channel subunit alpha1 D)
- CSE1L (chromosome segregation 1 like)
- DCDC2 (doublecortin domain containing 2)
- CHN2 (chimerin 2)
- MGMT (O-6-methylguanine-DNA methyltransferase)
- DRC8 (dynein regulatory complex subunit 8)
- PTPN22 (protein tyrosine phosphatase non-receptor type 22)
- RYR3 (ryanodine receptor 3)
- GRIK1 (glutamate ionotropic receptor kainate type subunit 1)
- SEMA6D (semaphorin 6D)
- MICAL2 (microtubule associated monooxygenase, calponin and LIM domain containing 2)
- ANXA10 (annexin A10)
- PKHD1 (PKHD1 ciliary IPT domain containing fibrocystin/polyductin)
- IMMP2L (inner mitochondrial membrane peptidase subunit 2)
- ZFP28 (ZFP28 zinc finger protein)
- SLC30A8 (solute carrier family 30 member 8)
- DPYD (dihydropyrimidine dehydrogenase)
- RNF182 (ring finger protein 182)
- LDLRAD4 (low density lipoprotein receptor class A domain containing 4)
- DNAH5 (dynein axonemal heavy chain 5)
- DGKH (diacylglycerol kinase eta)
